Organism: Drosophila melanogaster
Source: Alliance of Genome Resources disease annotations
Evidence codes: IEA electronic annotation

Associated genes (1):
- stv (starvin): implicated via orthology, IEA based on BAG3 (Hsa)

Disease: Charcot-Marie-Tooth disease axonal type 2JJ
A Charcot-Marie-Tooth disease type 2 that is characterized by adult onset of distal sensory impairment and distal muscle weakness and atrophy predominantly affecting the lower limbs and that has material basis in heterozygous mutation in the BAG3 gene on chromosome 10q26.
Identifier: DOID:0051043
Synonyms: Charcot-Marie-Tooth neuropathy, type 2JJ; CMT2JJ
Parent terms: is a Charcot-Marie-Tooth disease type 2; is a autosomal dominant disease
